Disease: hyperekplexia
Species: Caenorhabditis elegans
Database: Alliance of Genome Resources disease annotations
Description: A nervous system disease characterized by an exaggerated startle response to sudden, unexpected auditory or tactile stimuli and hypertonia.
Identifier: DOID:0060695
Synonyms: congenital stiff man syndrome; exagerrated startle reflex; exaggerated startle reaction; hyperekplexias; Kok disease; startle disease
Parent terms: is a central nervous system disease; is a Muscle Rigidity
Child terms with annotated genes: hyperekplexia 1 (14); hyperekplexia 2 (1); hyperekplexia 3 (1); hyperekplexia 4 (1); Stiff-Person syndrome (4)
Evidence codes: IEA electronic annotation

Associated genes (14):
- avr-14 (Ig-like domain-containing protein;Neurotransmitter-gated ion-channel ligand-binding domain-containing protein): implicated via orthology, IEA based on Glra1 (Mmu), glra1 (Dre)
- lgc-42 (Ligand-Gated ion Channel): implicated via orthology, IEA based on Glra1 (Mmu), glra1 (Dre)
- avr-15 (Ig-like domain-containing protein;Neurotransmitter-gated ion-channel transmembrane domain-containing protein): implicated via orthology, IEA based on Glra1 (Mmu), glra1 (Dre)
- lgc-41 (Ligand-Gated ion Channel): implicated via orthology, IEA based on Glra1 (Mmu), glra1 (Dre)
- lgc-57 (Glycine receptor subunit beta-type 4): implicated via orthology, IEA based on Glra1 (Mmu), glra1 (Dre)
- lgc-52 (Ligand-gated ion channel 50): implicated via orthology, IEA based on Glra1 (Mmu), glra1 (Dre)
- glc-1 (Glutamate-gated chloride channel alpha): implicated via orthology, IEA based on Glra1 (Mmu), glra1 (Dre)
- lgc-55 (Ligand-Gated ion Channel): implicated via orthology, IEA based on Glra1 (Mmu), glra1 (Dre)
- lgc-51 (Ligand-Gated ion Channel): implicated via orthology, IEA based on Glra1 (Mmu), glra1 (Dre)
- lgc-39 (Ligand-Gated ion Channel): implicated via orthology, IEA based on Glra1 (Mmu), glra1 (Dre)
- glc-3 (Ig-like domain-containing protein): implicated via orthology, IEA based on Glra1 (Mmu), glra1 (Dre)
- glc-2 (Glutamate-gated chloride channel subunit beta): implicated via orthology, IEA based on Glra1 (Mmu)
- glc-4 (Glutamate-gated ChLoride channel): implicated via orthology, IEA based on Glra1 (Mmu), glra1 (Dre)
- lgc-58 (Ligand-Gated ion Channel): implicated via orthology, IEA based on Glra1 (Mmu), glra1 (Dre)

Further genes annotated to more specific terms (6):
- unc-25 (Glutamate decarboxylase;Glutamate decarboxylase 1)
- maoc-1 (MaoC-like domain-containing protein)
- trak-1 (HAP1 N-terminal domain-containing protein)
- dhs-28 (Ketoreductase domain-containing protein)
- snf-6 (Sodium-dependent acetylcholine transporter)
- mspn-1 (Mitochondrial sorting homolog)
